Organism: Mus musculus
Source: MSigDB 2026.2.Mm, GO cellular component

Members (12):
- Sgo2b (shugoshin 2B)
- Sgo2a (shugoshin 2A)
- Stag2 (STAG2 cohesin complex component)
- Rad21l (RAD21-like (S. pombe))
- Sgo1 (shugoshin 1)
- Smc3 (structural maintenance of chromosomes 3)
- Stag3 (STAG3 cohesin complex component)
- Rec8 (REC8 meiotic recombination protein)
- Rad21 (RAD21 cohesin complex component)
- Smc1a (structural maintenance of chromosomes 1A)
- Smc1b (structural maintenance of chromosomes 1B)
- Stag1 (STAG1 cohesin complex component)

Gene list: GOCC_COHESIN_COMPLEX
cohesin complex
Exact source: GO:0008278
